Organism: Homo sapiens
Source: Gene Ontology annotations
Aspect: biological process
Evidence codes: IBA biological aspect of ancestor; IDA direct assay; IEA electronic annotation; IMP mutant phenotype; NAS non-traceable author statement; TAS traceable author statement

Genes annotated directly (51):
- TADA2B (transcriptional adaptor 2B): involved in, NAS PMID:11564863
- TDP1 (tyrosyl-DNA phosphodiesterase 1): involved in, NAS PMID:33087283
- BKGD (beta-keto-L-gulonate decarboxylase): involved in, IMP PMID:37277441
- PARG (poly(ADP-ribose) glycohydrolase): involved in, IEA; IBA
- POLB (DNA polymerase beta): involved in, NAS PMID:33087283
- ABRAXAS1 (abraxas 1, BRCA1 A complex subunit): involved in, NAS PMID:20656689
- TAF4 (TATA-box binding protein associated factor 4): involved in, NAS PMID:11406595
- UBE2V2 (ubiquitin conjugating enzyme E2 V2): involved in, TAS PMID:10089880
- SF3B3 (splicing factor 3b subunit 3): involved in, NAS PMID:11564863
- KAT2B (lysine acetyltransferase 2B): involved in, NAS PMID:11564863
- XRCC1: involved in, NAS PMID:33087283
- WHR1: involved in, IBA
- TADA1 (transcriptional adaptor 1): involved in, NAS PMID:11564863
- BRCA1: involved in, NAS PMID:20656689
- SUPT20H (SPT20 homolog, SAGA complex component): involved in, NAS PMID:11564863
- KAT2A (lysine acetyltransferase 2A): involved in, NAS PMID:11406595; NAS PMID:11564863
- TAF7 (TATA-box binding protein associated factor 7): involved in, NAS PMID:11406595
- ENY2 (ENY2 transcription and export complex 2 subunit): involved in, NAS PMID:11406595; NAS PMID:11564863
- CDK9 (cyclin dependent kinase 9): involved in, IDA PMID:20493174
- USP22 (ubiquitin specific peptidase 22): involved in, NAS PMID:11406595; NAS PMID:11564863
- RADX (RPA1 related single stranded DNA binding protein, X-linked): involved in, IBA
- TAF12 (TATA-box binding protein associated factor 12): involved in, NAS PMID:11406595; NAS PMID:11564863
- UBE2V1 (ubiquitin conjugating enzyme E2 V1): involved in, TAS PMID:10089880
- LIG3 (DNA ligase 3): involved in, NAS PMID:33087283
- ATXN7L3 (ataxin 7 like 3): involved in, NAS PMID:11406595; NAS PMID:11564863
- PNKP (polynucleotide kinase 3'-phosphatase): involved in, NAS PMID:33087283
- SGF29 (SAGA complex associated factor 29): involved in, NAS PMID:11564863; IEA
- UBE2N (ubiquitin conjugating enzyme E2 N): involved in, TAS PMID:10089880
- TADA3 (transcriptional adaptor 3): involved in, NAS PMID:11406595; NAS PMID:11564863
- TRRAP (transformation/transcription domain associated protein): involved in, NAS PMID:11406595; NAS PMID:11564863
- BABAM2 (BRISC and BRCA1 A complex member 2): involved in, NAS PMID:20656689
- ATXN7 (ataxin 7): involved in, NAS PMID:11406595; NAS PMID:11564863
- SUPT3H (SPT3 homolog, SAGA and STAGA complex component): involved in, NAS PMID:11406595; NAS PMID:11564863
- BABAM1 (BRISC and BRCA1 A complex member 1): involved in, NAS PMID:20656689
- SIRT7 (sirtuin 7): involved in, IDA PMID:30944854
- TAF2 (TATA-box binding protein associated factor 2): involved in, NAS PMID:11406595
- BARD1 (BRCA1 associated RING domain 1): involved in, NAS PMID:20656689
- UIMC1 (ubiquitin interaction motif containing 1): involved in, NAS PMID:20656689
- TAF10 (TATA-box binding protein associated factor 10): involved in, NAS PMID:11406595; NAS PMID:11564863
- TAF5 (TATA-box binding protein associated factor 5): involved in, NAS PMID:11406595
- APLF (aprataxin and PNKP like factor): involved in, NAS PMID:33087283
- POLH (DNA polymerase eta): involved in, TAS PMID:10398605
- USP1 (ubiquitin specific peptidase 1): involved in, IDA PMID:18082604; IEA
- BRCC3 (BRCA1/BRCA2-containing complex subunit 3): involved in, NAS PMID:20656689
- TAF6 (TATA-box binding protein associated factor 6): involved in, NAS PMID:11406595
- TAF9 (TATA-box binding protein associated factor 9): involved in, NAS PMID:11406595; NAS PMID:11564863
- SUPT7L (SPT7 like, STAGA complex subunit gamma): involved in, NAS PMID:11564863
- TAF6L (TATA-box binding protein associated factor 6 like): involved in, NAS PMID:11564863
- SF3B5 (splicing factor 3b subunit 5): involved in, NAS PMID:11564863
- TAF5L (TATA-box binding protein associated factor 5 like): involved in, NAS PMID:11406595; NAS PMID:11564863
- APTX (aprataxin): involved in, NAS PMID:33087283

Genes annotated directly: involved in, IEA (12):
- ACTL6A (actin like 6A)
- ACTR8 (actin related protein 8)
- INO80 (INO80 complex ATPase subunit)
- INO80C (INO80 complex subunit C)
- INO80D (INO80 complex subunit D)
- NFRKB (nuclear factor related to kappaB binding protein)
- RIOX1 (ribosomal oxygenase 1)
- RUVBL1 (RuvB like AAA ATPase 1)
- RUVBL2 (RuvB like AAA ATPase 2)
- SETD7 (SET domain containing 7, histone lysine methyltransferase)
- TFPT (TCF3 fusion partner)
- YY1 (YY1 transcription factor)

Complexes and other annotated entities (5):
- BRCA1-A complex: involved in, NAS PMID:20656689
- SAGA complex, KAT2A variant: involved in, NAS PMID:11564863
- SAGA complex, KAT2B variant: involved in, NAS PMID:11564863
- TFTC histone acetylation complex: involved in, NAS PMID:11406595
- XRCC1 DNA repair complex: involved in, NAS PMID:33087283

Further genes annotated to more specific terms (170):
MARCHF6-DT SPIRE1 AGER DPF3 UBQLN4 PRKCG ZCWPW1 NBN ZNF365 FANCB DPF2 MAGEF1 KDM1A PLK1 TERF2 SLF1 RAD51AP1 PARP3 HELQ PRKDC SIRT1 BRD8 SPIDR PARP1 DMAP1
TWIST1 WDR48 BCL7C SETD2 TMEM161A RPA2 TIMELESS ATRIP SHLD3 POT1 DPF1 MRNIP EYA1 TFIP11 RNF126 PPP4R2 MBTD1 PELI1 ATR SMARCC1 ERCC6 ACTR2 TERF2IP EPC2 AUNIP
EGFR SENP3 RPS3 ARID2 EYA4 HDGFL2 KMT5A MAD2L2 WRAP53 NUDT16L1 EPC1 TP53BP1 MGMT KMT5B ING3 KAT7 OGG1 EYA3 PPP4C KAT5 SLF2 DHX9 FOXM1 ARID1B C1QBP
SMARCD1 TOP2B DEK SMARCB1 HELB SMARCE1 NPAS2 PML CCDC117 H2AX SMARCD3 SHLD1 MRE11 SMCHD1 KMT5C MRGBP BCL7B SKP2 PPP4R3C HMGB1 KDM4D ERCC8 SMARCD2 PARPBP FUS
CYREN SIRT6 MORF4L2 AXIN2 HMGA2 PCNA FGF10 RAD50 ACTL6B FH ACTB SMARCA2 BRD7 RTEL1 KLHL15 FIRRM PPP4R3B UCHL3 OOEP CGAS RAD51 EYA2 PBRM1 FAM168A VPS72
RAD52 TEX15 WAS EP400 CREBBP CHEK1 CBX8 FIGNL1 FBH1 SPIRE2 BCL7A POLQ PPP4R3A OTUB1 SMARCA4 TRIM28 ARID1A CSNK2A1 PRMT1 FMN2 CEBPG KHDC3L MEAF6 RIF1 RNF169
ABL1 TIGAR MIR221 RNF8 RNF168 PIAS4 PRKCD USP51 HSF1 EP300 SETMAR SMARCC2 ATM MORF4L1 HDAC10 PHF10 YEATS4 SHLD2 DDX11 DYRK1A

GO term: regulation of DNA repair
Any process that modulates the frequency, rate or extent of DNA repair.
Identifier: GO:0006282
Parent terms: is a regulation of DNA metabolic process; is a regulation of cellular response to stress
Regulates: regulates DNA repair
Child terms with annotated genes: regulation of mismatch repair (4); negative regulation of DNA repair (41); positive regulation of DNA repair (139); regulation of single strand break repair (2); regulation of base-excision repair (4); regulation of double-strand break repair (148); regulation of nucleotide-excision repair (30)
